Set: Human adenovirus 16 penton base protein III (gene: L2)
Species: Homo sapiens
Database: Enrichr library Virus-Host PPI P-HIPSTer 2020
Set type: human proteins that interact, or are predicted to interact, with a virus or viral protein
Resource: http://phipster.org/

Genes (14):
- BAG3 (BAG cochaperone 3)
- BRCA1 (BRCA1 DNA repair associated)
- CTNNB1 (catenin beta 1)
- ESR1 (estrogen receptor 1)
- FN1 (fibronectin 1)
- GRB2 (growth factor receptor bound protein 2)
- ITGA4 (integrin subunit alpha 4)
- SFN (stratifin)
- YWHAB (tyrosine 3-monooxygenase/tryptophan 5-monooxygenase activation protein beta)
- YWHAE (tyrosine 3-monooxygenase/tryptophan 5-monooxygenase activation protein epsilon)
- YWHAG (tyrosine 3-monooxygenase/tryptophan 5-monooxygenase activation protein gamma)
- YWHAH (tyrosine 3-monooxygenase/tryptophan 5-monooxygenase activation protein eta)
- YWHAQ (tyrosine 3-monooxygenase/tryptophan 5-monooxygenase activation protein theta)
- YWHAZ (tyrosine 3-monooxygenase/tryptophan 5-monooxygenase activation protein zeta)
